Signature: Stomach_Hofsli05_99genes_RegulatedbyPACAP
Species: Homo sapiens
Database: GeneSigDB
Description: SUPPLEMENTAL TABLE IV: GENES SIGNIFICANTLY1 REGULATED BY PACAP 1Significantly (p £ 0.05) differentially expressed genes with a microarray ratio < 0.8 or > 1.25. -2GeneBank accession number. – 3Microarray ratio (treated/untreated cells). – 4Number of observations of each gene (one measured spot = one observation; since each probe was printed twice on each array  one hybridization may give two observations for each gene). The data are based on samples from one biological experiment which was hybridized twice. 
Tissue: Stomach
Study organism: Human
Platform: Custom cDNA Array
Source paper: PMID 15846300, SuppTable41

Genes (92):
BMP4, YWHAE, FOSB, CPA1, PHC2, BOLA1, ELK4, HNRNPDL, UQCRFS1, CCNE1, PIM1, GPX7, DDX56, S100A3, EPRS1, MET, BDNF, CDC123, PIK3C3, SEPTIN7, TRAF6, PFKM, GARS1, CLIC3, DSP,
EGR3, SNRPB, ADAM17, SPINK1, PIR, VDAC1, JMJD1C, RCN2, PCCA, PPP1R15A, CLIC1, SLC25A6, TMCO1, ELF2, IER2, PAK1, LAMB2, TSPAN5, RBM6, EDN1, CD58, RRM2, CXCL8, LMO7, IL2RB,
ATF4, GPER1, KLF6, CDKN2C, UVRAG, SRSF11, LTBP2, ADORA2B, TMSB4X, BTG1, CDC37, SUPT5H, MYO5B, SP1, ACTL6A, FUBP1, ACOT8, DAXX, CLEC2B, CCR1, RTL8A, SATB1, PLCD1, TCF20, ACTG2,
IFI35, TEAD4, TGFBR2, NCOA3, SEPTIN6, TGM2, TIMP3, LTA, MAPK4, CDH11, LTBP3, ZNF83, KRT18, LAMA5, TOP1, WT1, RPS16
